Organism: Rattus norvegicus
Source: Gene Ontology annotations
Aspect: biological process
Evidence codes: ISS sequence or structural similarity

Genes annotated directly (2):
- Stimate (STIM activating enhancer): involved in, ISS
- Stim1 (stromal interaction molecule 1): involved in, ISS

GO term: activation of store-operated calcium channel activity
A process that initiates the activity of an inactive store-operated calcium channel.
Identifier: GO:0032237
Parent terms: is a positive regulation of store-operated calcium channel activity
